GO term: ceramide biosynthetic process
Species: Homo sapiens
Database: Gene Ontology annotations
Description: The chemical reactions and pathways resulting in the formation of ceramides, any N-acylated sphingoid.
Identifier: GO:0046513
Synonyms: ceramide anabolism; ceramide biosynthesis; ceramide formation; ceramide synthesis
Parent terms: is a ceramide metabolic process; is a sphingolipid biosynthetic process
Child terms with annotated genes: lactosylceramide biosynthetic process (2); ganglioside biosynthetic process (16); glucosylceramide biosynthetic process (2); galactosylceramide biosynthetic process (3); omega-hydroxyceramide biosynthetic process (1)
Aspect: biological process
Evidence codes: IBA biological aspect of ancestor; IDA direct assay; IEA electronic annotation; IMP mutant phenotype; ISS sequence or structural similarity; NAS non-traceable author statement

Genes annotated directly (29):
- ALOX12B (arachidonate 12-lipoxygenase, 12R type): involved in, ISS; IEA
- ALOXE3 (arachidonate epidermal lipoxygenase 3): involved in, ISS; IEA
- ASAH1 (N-acylsphingosine amidohydrolase 1): involved in, IDA PMID:12764132; IDA PMID:12815059
- ASAH2 (N-acylsphingosine amidohydrolase 2): involved in, IMP PMID:11278489; IDA PMID:17475390; IEA
- ASAH2B (N-acylsphingosine amidohydrolase 2B): involved in, IEA
- CERS1 (ceramide synthase 1): involved in, IDA PMID:12105227; IDA PMID:12869556; IDA PMID:15823095; IDA PMID:17548428; 7 more
- CERS2 (ceramide synthase 2): involved in, IDA PMID:17977534; IDA PMID:18165233; IDA PMID:29632068; IDA PMID:36170811; 2 more
- CERS3 (ceramide synthase 3): involved in, IDA PMID:17977534; IDA PMID:22038835; IMP PMID:23754960; IEA; 1 more
- CERS4 (ceramide synthase 4): involved in, IDA PMID:17977534; IDA PMID:29632068; IDA PMID:36170811; IEA; 1 more
- CERS5 (ceramide synthase 5): involved in, IDA PMID:16951403; IDA PMID:29632068; IDA PMID:36170811; IEA; 1 more
- CERS6 (ceramide synthase 6): involved in, IDA PMID:17609214; IDA PMID:17977534; IEA; IBA
- CLN8 (CLN8 transmembrane ER and ERGIC protein): involved in, NAS PMID:12151215
- CYP4F22 (cytochrome P450 family 4 subfamily F member 22): involved in, IMP PMID:26056268; IBA
- DEGS1 (delta 4-desaturase, sphingolipid 1): involved in, IDA PMID:1317856; IDA PMID:16120614; IBA
- ELOVL1 (ELOVL fatty acid elongase 1): involved in, IEA
- FA2H (fatty acid 2-hydroxylase): involved in, IDA PMID:15337768; IBA; IEA
- GBA1 (glucosylceramidase beta 1): involved in, IMP PMID:19279011
- KDSR (3-ketodihydrosphingosine reductase): involved in, IDA PMID:1317856; IDA PMID:16120614
- MECR (mitochondrial trans-2-enoyl-CoA reductase): acts upstream of, IMP PMID:37653044
- PNPLA1 (patatin like domain 1, omega-hydroxyceramide transacylase): involved in, IMP PMID:27751867
- SAMD8 (sterile alpha motif domain containing 8): involved in, IDA PMID:19506037; IBA; IEA
- SGMS1 (sphingomyelin synthase 1): acts upstream of or within, IDA PMID:25605874 | involved in, IBA
- SMPD1 (sphingomyelin phosphodiesterase 1): involved in, IDA PMID:17303575; IDA PMID:18815062; IMP PMID:19279011; IDA PMID:20807762; 4 more
- SMPD2 (sphingomyelin phosphodiesterase 2): involved in, IBA; IEA
- SMPD4 (sphingomyelin phosphodiesterase 4): involved in, IDA PMID:16517606; IDA PMID:25180167; IBA
- SPTLC1 (serine palmitoyltransferase long chain base subunit 1): acts upstream of or within, IDA PMID:25691431 | involved in, IDA (part of glycosphingolipid biosynthetic process) PMID:19416851; IDA PMID:19416851; IBA
- SPTLC2 (serine palmitoyltransferase long chain base subunit 2): acts upstream of or within, IDA PMID:25691431 | involved in, IDA (part of glycosphingolipid biosynthetic process) PMID:19416851; IDA PMID:19416851; IBA
- SPTSSA (serine palmitoyltransferase small subunit A): acts upstream of or within, IDA PMID:25691431 | involved in, IDA (part of glycosphingolipid biosynthetic process) PMID:19416851; IDA PMID:19416851; IBA
- SPTSSB (serine palmitoyltransferase small subunit B): acts upstream of or within, ISS | involved in, IBA

Genes annotated directly: involved in, IBA (5):
- AGK (acylglycerol kinase)
- DEGS2 (delta 4-desaturase, sphingolipid 2)
- SGMS2 (sphingomyelin synthase 2)
- SPTLC3 (serine palmitoyltransferase long chain base subunit 3)
- TLCD3B (TLC domain containing 3B)

Further genes annotated to more specific terms (20):
B3GALT4, B4GALNT1, B4GALT4, B4GALT5, B4GALT6, GAL3ST1, ST3GAL1, ST3GAL2, ST3GAL3, ST3GAL5, ST6GALNAC3, ST6GALNAC4, ST6GALNAC5, ST6GALNAC6, ST8SIA2, ST8SIA3, ST8SIA4, ST8SIA6, UGCG, UGT8
